# negative regulation of proteasomal ubiquitin-dependent protein catabolic process

Organism: Schizosaccharomyces pombe
Source: Gene Ontology annotations
Aspect: biological process
Evidence codes: IBA biological aspect of ancestor; IDA direct assay

Any process that stops, prevents, or reduces the frequency, rate or extent of the breakdown of a protein or peptide by hydrolysis of its peptide bonds, initiated by the covalent attachment of ubiquitin, and mediated by the proteasome.

Genes annotated directly (2):
- SPOM_SPAC17C9.11C (zf-C2H2 type zinc finger protein/UBA domain protein): involved in, IBA
- rrp2 (DNA translocase/ SUMO-targeted ubiquitin ligase E3): involved in, IDA PMID:28552615

Further genes annotated to more specific terms (1):
cdc2

Identifier: GO:0032435
Synonyms: down regulation of proteasomal ubiquitin-dependent protein catabolic process; down-regulation of proteasomal ubiquitin-dependent protein catabolic process; downregulation of proteasomal ubiquitin-dependent protein catabolic process
Parent terms: is a regulation of proteasomal ubiquitin-dependent protein catabolic process; is a negative regulation of proteasomal protein catabolic process; is a negative regulation of ubiquitin-dependent protein catabolic process
Regulates: negatively regulates proteasome-mediated ubiquitin-dependent protein catabolic process
Child terms with annotated genes: negative regulation of anaphase-promoting complex-dependent catabolic process (1)
